# hypomyelinating leukodystrophy 21

Organism: Homo sapiens
Source: Alliance of Genome Resources disease annotations
Evidence codes: IAGP association of genotype and phenotype

A hypomyelinating leukodystrophy characterized by global developmental delay apparent from infancy with loss of motor, speech, and cognitive milestones in the first decades of life that has material basis in homozygous mutation in the POLR3K gene on chromosome 16p13.

Associated genes (1):
- POLR3K (RNA polymerase III subunit K): implicated, IAGP

Identifier: DOID:0070407
Synonyms: HLD21
Parent terms: is a autosomal recessive disease; is a hypomyelinating leukodystrophy
